respiratory allergy
Caenorhabditis elegans, Alliance of Genome Resources disease annotations

An allergic disease that is located in the respiratory tract.

Identifier: DOID:0060496
Synonyms: airway allergy; airway hyper responsiveness; respiratory hypersensitivities; respiratory hypersensitivity
Parent terms: is a respiratory system disease; is a Immediate Hypersensitivity
Child terms with annotated genes: asthma (248); allergic rhinitis (95); extrinsic allergic alveolitis (43); allergic asthma (50)
Evidence codes: IEA electronic annotation

Associated genes (3):
- gnrr-4 (G-protein coupled receptors family 1 profile domain-containing protein): implicated via orthology, IEA based on F2RL1 (Hsa)
- pik-1 (Pelle-like serine/threonine-protein kinase pik-1): implicated via orthology, IEA based on IRAK4 (Hsa)
- rme-4 (UDENN domain-containing protein): implicated via orthology, IEA based on DENND1B (Hsa)

Further genes annotated to more specific terms (256):
pde-4, gst-21, pgp-8, nhr-23, ztf-16, cyp-33D1, unc-17, gst-6, cyp-34A10, W01C8.5, hsp-1, acs-17, csp-1, src-2, cha-1, xpc-1, argn-1, gst-3, R193.2, F46A8.3, ctl-1, zmp-2, cyp-33E2, gst-13, cyn-7,
F25D1.3, cyn-3, ctl-3, cmtr-1, Y45F10D.7, rnt-1, tns-1, klp-20, K05F1.6, acn-1, cyp-23A1, cyp-33C7, elpc-1, prmt-1, pgp-1, pgp-7, gst-34, gst-8, unc-63, pgp-12, cyp-35A2, acr-8, mec-6, gst-19, cyn-2,
ZK287.4, C28G1.6, gst-4, cah-1, cyp-35A1, gst-27, pgap-3, Y45G12C.3, csp-2, svh-5, cnp-2, ver-3, C02D5.4, rep-1, cyp-34A9, cyp-35A3, cah-2, gst-15, egrh-1, cyp-14A3, gst-22, skpo-2, lec-8, cyp-35B2, T22F3.12,
unc-38, gst-38, ltah-1.2, cyp-33C2, pgp-9, gst-14, dpf-1, acs-4, gst-31, sma-9, nhr-48, tkr-1, gst-12, ver-4, src-1, pinn-1, tap-1, gst-18, gst-23, pgp-5, gst-5, sod-3, gst-41, frm-7, cyp-35D1,
gar-3, rcs-1, gst-2, gsto-1, ZK1240.1, haf-7, ced-9, ocr-4, zmp-5, cyp-34A1, sma-6, sti-1, mod-5, srp-6, F49F1.9, pgp-4, adah-1, cyp-33D3, cyp-14A2, paf-2, let-23, chil-15, cyp-33C12, gst-33, poml-3,
pvf-1, gst-9, gst-30, gst-29, chil-17, tbx-33, Y46B2A.3, adh-5, cyp-33C8, cho-1, pgp-6, ZK1240.3, pgp-3, ver-1, srp-7, cyp-34A8, gst-16, cyp-35A4, gst-20, gst-26, cht-1, ador-1, chil-11, pgp-14, hda-3,
gop-1, tkr-2, parp-1, cyp-35A5, gst-25, cyp-33B1, sta-1, cyp-33C4, daf-12, cyp-34A6, cyp-33C6, cyp-34A5, gst-39, mlt-7, gst-1, srp-8, cdh-8, cyp-33C9, mthf-1, chil-2, poml-4, smp-1, F43C11.8, B0205.4, skn-1,
F49F1.18, osm-9, dach-1, mlt-11, ctl-2, trpa-1, cyn-1, gst-35, W01A11.1, cyp-33C5, gst-24, cyp-33C11, chil-13, chil-18, gst-28, ltah-1.1, elt-1, rho-1, gst-37, ercc-1, poml-2, cyp-33A1, gst-17, skpo-1, chil-8,
gst-7, mif-1, itr-1, cyp-35B3, cyp-33E1, cyp-33C1, lec-9, sex-1, lec-6, cyp-35C1, oct-1, cyp-14A5, gst-32, F56A4.3, chil-23, gsto-2, pat-3, hda-1, gst-10, F56A4.4, lec-7, srp-2, gst-11, cyp-34A2, C32B5.7,
sod-2, zyx-1, hmgr-1, prmt-5, lec-10, ser-5, gsto-3, gst-44, paf-1, F49F1.11, ocr-1, cyp-36A1, ZK1240.2, cyp-33C3, ZK1240.9, pgp-2, chil-24, hmp-1, C29A12.6, cyp-34A7, cyp-44A1, adm-2, egrh-2, C45B11.6, sknr-1,
acy-1, haf-8, K03B8.6, zmp-3, egl-4, cyp-35B1
